Organism: Homo sapiens
Source: Probes & Drugs

Targets (4):
- CYP11B1 (cytochrome P450 family 11 subfamily B member 1): biochemical pActivity 6.04; cellular pActivity 6.3
- CYP11B2 (cytochrome P450 family 11 subfamily B member 2): biochemical pActivity 6.43; cellular pActivity 6.43
- CYP19A1 (cytochrome P450 family 19 subfamily A member 1): biochemical pActivity 4.61
- CYP17A1 (cytochrome P450 family 17 subfamily A member 1): biochemical pActivity 6.47

Compound: PD181901
